# positive regulation of glutamine transport

Organism: Mus musculus
Source: Gene Ontology annotations
Aspect: biological process
Evidence codes: IEA electronic annotation; ISO sequence orthology

Any process that activates or increases the frequency, rate or extent of glutamine transport.

Genes annotated directly (1):
- Slc38a3 (solute carrier family 38, member 3): involved in, ISO; IEA

Identifier: GO:2000487
Parent terms: is a positive regulation of organic acid transport; is a positive regulation of amino acid transport; is a regulation of glutamine transport
Regulates: positively regulates L-glutamine transport
